embryonic/larval corpus allatum
Drosophila melanogaster, FlyBase phenotype annotations (phenotypic class, or the anatomical structure affected)

Neurohemal organ found medially in the anterodorsal part of the larval ring gland, surrounded by cells of the prothoracic gland (Dai and Gilbert, 1991; de Velasco et al., 2004). It is composed of smaller cells than the prothoracic gland (Dai and Gilbert, 1991). It produces juvenile hormone (Dai and Gilbert, 1991; Hartenstein, 1993).

Identifier: FBbt:00001725
Synonyms: larval corpus allatum
Parent terms: is a corpus allatum; is a trunk mesoderm derivative; part of gnathal segment; part of larval retrocerebral complex

Genes whose perturbation gives this phenotype (2):
- Fas2 (Fasciclin 2): Fas2<spin> PMID:12702654
- l(2)gl (lethal (2) giant larvae): l(2)gl<unspecified> PMID:1218730
